GO term: glutamate decarboxylase activity
Species: Xenopus tropicalis
Database: Gene Ontology annotations
Description: Catalysis of the reaction: L-glutamate = 4-aminobutanoate + CO2.
Identifier: GO:0004351
Parent terms: is a carboxy-lyase activity
Aspect: molecular function
Evidence codes: IBA biological aspect of ancestor; IEA electronic annotation

Genes annotated directly (3):
- gad1.2 (glutamate decarboxylase 1 (brain, 67kDa), gene 2): enables, IBA
- gad2 (glutamate decarboxylase 2): enables, IEA; IBA
- gad1 (glutamate decarboxylase 1): enables, IEA; IBA
